GDP-Man:Man(2)GlcNAc(2)-PP-Dol alpha-1,6-mannosyltransferase activity
Rattus norvegicus, Gene Ontology annotations

Catalysis of the reaction: an alpha-D-Man-(1->3)-beta-D-Man-(1->4)-beta-D-GlcNAc-(1->4)-alpha-D-GlcNAc-diphospho-di-trans,poly-cis-dolichol + GDP-alpha-D-mannose = an alpha-D-Man-(1->3)-[alpha-D-Man-(1->6)]-beta-D-Man-(1->4)-beta-D-GlcNAc-(1->4)-alpha-D-GlcNAc-diphospho-di-trans,poly-cis-dolichol + GDP + H+.

Identifier: GO:0102704
Parent terms: is a alpha-1,6-mannosyltransferase activity; is a GlcNAc(2)-PP-Dol mannosyltransferase activity
Aspect: molecular function
Evidence codes: IEA electronic annotation; ISO sequence orthology

Genes annotated directly (1):
- Alg2 (ALG2, alpha-1,3/1,6-mannosyltransferase): enables, IEA; ISO
